microRNA set: NONHSAG051336
Species: Homo sapiens
Database: miEAA, NPInter mature

microRNAs (3):
hsa-miR-18a-3p, hsa-miR-18b-5p, hsa-miR-4735-5p
